Organism: Homo sapiens
Source: Rat Genome Database disease ontology annotations
Evidence codes: IAGP association of genotype and phenotype

Genes annotated directly (1):
- ATG7 (autophagy related 7): IAGP from ClinVar; IAGP from OMIM; IAGP from ClinVar PMID:25741868

Disease: autosomal recessive spinocerebellar ataxia 31
An autosomal recessive cerebellar ataxia characterized by global developmental delay with hypotonia and variably impaired intellectual and language development that has material basis in homozygous or compound heterozygous mutation in the ATG7 gene on chromosome 3p25.
Identifier: DOID:0070412
Synonyms: ATG7-RELATED CONDITION; SCAR31
Parent terms: is a autosomal recessive cerebellar ataxia
